Organism: Gallus gallus
Source: miRDB v6.0
Method: targets predicted by MirTarget, scored from 50 to 100; a score above 80 is most likely real

Predicted targets, score 80 to 90 (74):
- ARNTL2 (aryl hydrocarbon receptor nuclear translocator-like 2)
- NEDD9 (neural precursor cell expressed, developmentally down-regulated 9)
- RBM47 (RNA binding motif protein 47)
- NELFA (negative elongation factor complex member A)
- AGO3 (argonaute 3, RISC catalytic component)
- HN1 (hematological and neurological expressed 1)
- LPP (LIM domain containing preferred translocation partner in lipoma)
- TSNARE1 (t-SNARE domain containing 1)
- SON (SON DNA binding protein)
- HECW1 (HECT, C2 and WW domain containing E3 ubiquitin protein ligase 1)
- PRRC1 (proline rich coiled-coil 1)
- WDFY2 (WD repeat and FYVE domain containing 2)
- MKRN4P (makorin ring finger protein 4, pseudogene)
- NAXD (NAD(P)HX dehydratase)
- IPCEF1 (interaction protein for cytohesin exchange factors 1)
- DRCC1 (down-regulated in colon cancer 1)
- RHEB (Ras homolog enriched in brain)
- RIC1 (RIC1 homolog, RAB6A GEF complex partner 1)
- RGS7BP (regulator of G-protein signaling 7 binding protein)
- DEGS1 (delta 4-desaturase, sphingolipid 1)
- SEPTIN6 (septin 6)
- SLIT2 (slit guidance ligand 2)
- MYO10L (myosin-X-like)
- MAP4K5 (mitogen-activated protein kinase kinase kinase kinase 5)
- RNF114 (ring finger protein 114)
- SP8 (Sp8 transcription factor)
- METAP1D (methionyl aminopeptidase type 1D, mitochondrial)
- PPIB (peptidylprolyl isomerase B (cyclophilin B))
- SIIL (sucrase-isomaltase, intestinal-like)
- TRPM5 (transient receptor potential cation channel, subfamily M, member 5)
- CIB2 (calcium and integrin binding family member 2)
- PELO (pelota mRNA surveillance and ribosome rescue factor)
- CCDC173 (coiled-coil domain containing 173)
- TMED5 (transmembrane p24 trafficking protein 5)
- PARP8 (poly(ADP-ribose) polymerase family member 8)
- NDRG1 (N-myc downstream regulated 1)
- CSDE1 (cold shock domain containing E1)
- ABHD4 (abhydrolase domain containing 4)
- INPP5E (inositol polyphosphate-5-phosphatase E)
- KCNS2 (potassium voltage-gated channel modifier subfamily S member 2)
- EEF1AKMT1 (eukaryotic translation elongation factor 1 alpha lysine methyltransferase 1)
- FAM162B (family with sequence similarity 162 member B)
- KCNA4 (potassium voltage-gated channel subfamily A member 4)
- MBNL2 (muscleblind like splicing regulator 2)
- TENM1 (teneurin transmembrane protein 1)
- EGLN1 (egl-9 family hypoxia inducible factor 1)
- TMEM255A (transmembrane protein 255A)
- ZMYND11 (zinc finger MYND-type containing 11)
- TAF12 (TATA-box binding protein associated factor 12)
- ETNK1 (ethanolamine kinase 1)
- ACSS1A (acyl-CoA synthetase short chain family member 1A)
- HTATSF1 (HIV-1 Tat specific factor 1)
- CHST9 (carbohydrate sulfotransferase 9)
- LIN7A (lin-7 homolog A, crumbs cell polarity complex component)
- STXBP4 (syntaxin binding protein 4)
- GUCY1A2 (guanylate cyclase 1 soluble subunit alpha 2)
- TAF3 (TATA-box binding protein associated factor 3)
- SLC23A2 (solute carrier family 23 member 2)
- FAM179B (family with sequence similarity 179 member B)
- PPP1R2 (protein phosphatase 1 regulatory inhibitor subunit 2)
- SLC9A2 (solute carrier family 9 member A2)
- CBLN1 (cerebellin 1 precursor)
- ILDR2 (immunoglobulin-like domain containing receptor 2)
- SIM2 (SIM bHLH transcription factor 2)
- CASKIN1 (CASK interacting protein 1)
- ANKRD33B (ankyrin repeat domain 33B)
- GALNT6 (polypeptide N-acetylgalactosaminyltransferase 6)
- ADAMTS20 (ADAM metallopeptidase with thrombospondin type 1 motif 20)
- IPO5 (importin 5)
- GFM2 (G elongation factor mitochondrial 2)
- MPP1 (membrane palmitoylated protein 1)
- FAM149B1 (family with sequence similarity 149 member B1)
- GTF2A2 (general transcription factor IIA subunit 2)
- METTL14 (methyltransferase like 14)

Predicted targets, score 90 to 100 (33):
ABCG1, ADAM22, APBB2, ATP12A, ATP6V0A4, BPTF, CAPZA2, CDH11, CDK6, CIMIP1, DLL1, EPHA7, FERMT2, GABRA4, KCND3, LOC419409, LRRC10B, LRRFIP1, MAN2A1, MCTS1, MYO3B, NRXN1, PDE10A, PPM1L, RNF152,
ROCK1, SEMA3D, SKP2, SLC20A2, SULF1, UBR3, USP45, ZBTB41

Transcript models since retired from RefSeq, score 80 or more (87):
- XM_001234658
- XM_003641244
- XM_004935554
- XM_004935651
- XM_004936092
- XM_004936093
- XM_004936094
- XM_004936095
- XM_004936096
- XM_004936099
- XM_004936106
- XM_004936108
- XM_004936109
- XM_004940362
- XM_004940528
- XM_015274382
- XM_015274385
- XM_015274392
- XM_015274396
- XM_015274401
- XM_015274407
- XM_015274411
- XM_015274425
- XM_015274431
- XM_015274436
- XM_015274440
- XM_015274443
- XM_015275832
- XM_015277054
- XM_015277146
- XM_015277331
- XM_015277872
- XM_015278017
- XM_015278020
- XM_015278191
- XM_015278619
- XM_015280140
- XM_015281617
- XM_015281619
- XM_015281620
- XM_015281621
- XM_015281666
- XM_015283352
- XM_015284335
- XM_015285456
- XM_015285457
- XM_015285458
- XM_015285459
- XM_015285503
- XM_015286681
- XM_015287736
- XM_015289119
- XM_015289122
- XM_015289123
- XM_015289293
- XM_015289295
- XM_015289297
- XM_015289677
- XM_015289678
- XM_015289679
- XM_015289772
- XM_015289873
- XM_015290534
- XM_015291390
- XM_015291435
- XM_015291436
- XM_015291438
- XM_015291439
- XM_015291440
- XM_015291728
- XM_015294125
- XM_015294455
- XM_015294457
- XM_015295400
- XM_015295836
- XM_015295837
- XM_015298162
- XM_015298875
- XM_015298876
- XM_015298877
- XM_015298878
- XM_015298933
- XM_015298934
- XM_015300112
- XM_414763
- XM_418870
- XM_419890

microRNA: gga-miR-107-5p
